Organism: Mus musculus (genes given as human orthologs)
Source: Harmonizome dataset MPO Gene-Phenotype Associations
Set type: phenotype
Association: gene-phenotype associations from phenotyping studies of knockout mice
Measurement: association by various assays depending on phenotype

Genes (312):
CALR, ACKR3, LARGE1, B9D1, HOPX, SPTB, RPS6KA2, FOXP1, FGFR2, SLC2A4, NR2F2, HEXIM1, TEK, BTAF1, MRTFA, PLEC, MYO18B, PLA2G4A, CSRP3, PTPRB, EMD, HSPG2, DTNA, ERBB4, BMPR2,
RBP4, JUP, TMSB4X, NEK6, POR, IGF2R, CHD2, CLU, AKAP12, MEN1, TGM2, PAK4, SGSH, NKX2-5, SGCD, FBLN1, IGHMBP2, TNNI3, FGFRL1, SOD2, TNNT2, PPP1R13L, PDGFRB, SPTAN1, FHOD3,
HEY2, GATA4, SMYD1, SH3PXD2B, HAND2, MEST, JARID2, CYBB, FOXM1, HADHB, DNM1L, EFNB2, PPARA, FLRT2, PMM2, KRAS, SCN8A, PLIN4, WASF2, MPZL3, CFLAR, NFAT5, BCL6, CHD7, DLL4,
GAA, PDLIM3, LRP2, ANKRD17, VPS54, BAZ1B, FXR1, SERPINC1, MAPK8, RBPJ, MAP1S, NPPB, HAND1, HBEGF, PRDM6, KIFAP3, PTPRJ, UBE4B, SOS1, HSD17B7, MAP3K3, MORF4L1, SHH, ARID3A, SLC8A1,
CASP8, CTNNA3, PKP2, VCL, ERBB3, NGF, HMOX1, MAP2K5, MYBPC3, ASL, CAV1, CACNA1C, TGFB1, PDPN, KLF15, XBP1, ZFPM2, GJA1, SLC6A6, SPTA1, FES, ABL1, ACVRL1, FADD, EPO,
BIN1, WT1, NODAL, AGTR2, POLG, MEF2C, DES, MED30, TMEM100, VAV3, RBM20, IDUA, PDCD10, FAS, HADHA, ITGAV, KDM6A, ADAM17, DMD, CDH2, KLF3, RAF1, UTF1, VCAM1, TGFBR3,
TEAD1, CDKN1B, XIRP1, RBL2, XIRP2, ANGPT1, DNAH11, LATS2, BCAR1, QKI, MARVELD2, EPHB4, NIPBL, SGPL1, OPA3, PHIP, TREX1, ITPA, CPAP, MAPK1, SALL4, BMP10, SPTBN1, NCOA6, ARID1A,
UBP1, WNK1, ADM, MYH10, NF1, LEP, SIRT7, FN1, LDB3, MAPK14, TRPM2, MB, MED1, NOTCH1, VEGFA, NTF3, SHC1, MYH6, MRTFB, HSPB8, HIF3A, TSC2, TXNRD2, TCF21, ALDH1A2,
KIF3A, PIKFYVE, CYP11B1, TBX18, OVOL2, PTK2, MAPK7, SGCG, AKAP13, ACTC1, PPARG, NPRL3, CASQ2, NOTCH2, SOD1, HHEX, SRSF10, COL1A1, SMAD7, RB1CC1, FGFR1, TK2, LAMA4, GYS1, MYL2,
CAV3, MEGF8, NACA, GRK2, RCAN1, MOSPD3, MGRN1, TERC, TGFB2, CXADR, MAPK11, PRKCA, NPR1, CSRP2, IER3, FOXO1, PNPLA2, TRIM54, PTCD2, MEOX2, GJC1, EGLN1, HIF1A, EP300, TDG,
LMNA, CISD2, FGF16, JMJD6, ADGRG6, LEPR, MED24, TAB1, ATE1, MFSD8, SENP2, JPH2, ACADVL, NOS2, FENDRR, GBE1, ABI1, MAPK9, PKD1, MYOZ2, ACADM, CSNK2A1, MECOM, ENG, CALCRL,
MYCN, HMGA1, PTPN11, ERBB2, NRG1, YWHAE, FOXC2, LTBP4, MAP3K7, SCN5A, FKBP1A, CACNA1H, HTR2B, SUFU, PIK3CG, HAS2, CREBBP, ESR2, HDAC2, PEPD, GATA5, ZFP36L1, ABCA5, RXRA, FOXH1,
ATP2A2, RYR2, MT-CO1, MYLK3, TTN, VAV2, BAG3, MYL7, MIR208A, SGCB, TMOD1, AKT1

Gene set: abnormal myocardium layer morphology
any structural anomaly of the middle layer of the heart, comprised mainly of striated cardiac muscle fibers (Mammalian Phenotype Ontology, MP_0005329)
Link: http://www.informatics.jax.org/searches/Phat.cgi?id=MP:0005329
